negative regulation of protein metabolic process
Homo sapiens, Harmonizome dataset GO Biological Process Annotations 2023

Any process that stops, prevents, or reduces the frequency, rate or extent of chemical reactions and pathways involving a protein. (Gene Ontology, GO_0051248)

Link: http://amigo.geneontology.org/amigo/term/GO_0051248
Set type: biological process
Association: gene-biological process associations from curated gene annotations
Measurement: association by literature curation

Genes (148):
LDLR, CYP51A1, DHX36, PRKCG, SNX3, SERPINB3, FMR1, NHLRC3, SERPINB12, FLOT2, LSM14A, APCS, BAG6, CPEB3, ITGB3, NUCLEOLIN, SF3B3, NHLRC1, ZNF540, IAPP, PIN1, DAPK3, INS, PCIF1, NQO1,
RIDA, PATL2, PFDN1, IGF2BP3, PITX3, IGF2BP2, IFRD2, PRNP, ITGAV, NANOS3, DNAJC1, EIF4A3, EIF4ENIF1, CNOT1, EDNRB, TRIM40, FLNA, PHF20L1, RGP1, MRPL13, NANOS1, DHFR, EIF2AK2, CNOT9, DAPK1,
CST3, CDK5RAP3, IGF2BP1, RILP, KNG1, TRIM2, CLN3, CRYAB, CD84, EGFR, PUS7, EIF2AK3, LARP1, RACK1, DDX6, IGFBP5, CAPRIN1, MAD2L2, SNX12, ADGRB1, EPHA4, DAB2IP, SERBP1, HDAC6, INHBB,
APOE, AZIN2, NFKB1, PLAT, TREM2, SHMT1, PAIP2B, SIRT2, SYNCRIP, BTG2, TSC1, MDM4, TYMS, CALR, GZMB, ILF3, FMN2, NANOS2, GIGYF2, CSTB, MAD2L1, AKT1, DDX3X, ATRAID, FXR1,
RPS3, TOB1, TRIM71, VBP1, PFDN5, RPL13A, YBX1, GAPDH, FXR2, EDN1, HSP90AB1, RBM4, GRB7, TIA1, CST4, HMGCR, CLN8, NELL1, BANP, MALSU1, IRAK3, RNF139, PRG3, PAIP2, EIF4E2,
ZAR1, PHB1, F2, LILRB2, ROCK1, TM4SF20, TRIM3, CSTA, PFDN2, AGAP2, CNOT10, ZAR1L, AZIN1, SERPINE2, PFDN4, CDK5, PFDN6, EPRS1, RIC1, CSNK2A1, LIN28A, CLU, ENC1
